Organism: Arabidopsis thaliana
Source: Gene Ontology annotations
Aspect: biological process
Evidence codes: IBA biological aspect of ancestor; IDA direct assay; IEA electronic annotation; IMP mutant phenotype

Genes annotated directly (7):
- ESP: acts upstream of or within, IMP PMID:23898031
- SYP61 (syntaxin of plants 61): involved in, IDA PMID:21826108
- EXO70A3 (exocyst subunit exo70 family protein A3): involved in, IDA; IEA; IBA
- AT1G18740 (ROH1, putative (DUF793)): acts upstream of or within, IMP (happens during regulation of auxin polar transport) PMID:35249253
- AT5G41950 (Tetratricopeptide repeat (TPR)-like superfamily protein): acts upstream of or within, IMP PMID:26941089 | involved in, IBA
- RAB6A (Ras-related small GTP-binding family protein): acts upstream of or within, IMP PMID:29975455
- EXO70A2 (exocyst subunit exo70 family protein A2): acts upstream of or within, IMP PMID:32391581 | involved in, IEA; IBA

Genes annotated directly: involved in, IEA; IBA (26):
- EXO70F1 (exocyst subunit exo70 family protein F1)
- EXO70H5 (exocyst subunit exo70 family protein H5)
- EXO70H2 (exocyst subunit exo70 family protein H2)
- EXO70C1 (exocyst subunit exo70 family protein C1)
- EXO70H1 (exocyst subunit exo70 family protein H1)
- SEC5A (exocyst complex component sec5)
- SEC3A (exocyst complex component sec3A)
- SEC5B (Exocyst complex component SEC5)
- EXO70D3 (exocyst subunit exo70 family protein D3)
- SEC8 (subunit of exocyst complex 8)
- EXO70E2 (exocyst subunit exo70 family protein E2)
- EXO70D1 (exocyst subunit exo70 family protein D1)
- EXO70H6 (exocyst subunit exo70 family protein H6)
- EXO70H7 (exocyst subunit exo70 family protein H7)
- EXO70A1 (exocyst subunit exo70 family protein A1)
- EXO70E1 (exocyst subunit exo70 family protein E1)
- SEC3B (exocyst complex component sec3B)
- EXO70B2 (exocyst subunit exo70 family protein B2)
- EXO70H8 (exocyst subunit exo70 family protein H8)
- EXO70B1 (exocyst subunit exo70 family protein B1)
- EXO70H4 (exocyst subunit exo70 family protein H4)
- EXO70H3 (exocyst subunit exo70 family protein H3)
- EXO70D2 (exocyst subunit exo70 family protein D2)
- EXO70C2 (exocyst subunit exo70 family protein C2)
- SEC6 (SEC6)
- EXO70G2 (exocyst subunit exo70 family protein G2)

Genes annotated directly: involved in, IBA (19):
SYP125, SYP131, AT5G59840, SEC10, SYP111, SYP122, DAW1, SYP123, SYP121, SYP112, RAB8C, SYP132, RAB8, SEC15B, SYP124, SEC10b, RABE1c, SEC15A, RABE1e

Genes annotated directly: involved in, IEA (4):
- EXO70G1 (exocyst subunit exo70 family protein G1)
- AT1G10180 (LOW protein: exocyst complex component-like protein)
- AT1G10385 (Vps51/Vps67 family (components of vesicular transport) protein)
- EXO84B (exocyst complex component 84B)

GO term: exocytosis
A process of secretion by a cell that results in the release of intracellular molecules (e.g. hormones, matrix proteins) contained within a membrane-bounded vesicle. Exocytosis can occur either by full fusion, when the vesicle collapses into the plasma membrane, or by a kiss-and-run mechanism that involves the formation of a transient contact, a pore, between a granule (for example of chromaffin cells) and the plasma membrane. The latter process most of the time leads to only partial secretion of the granule content. Exocytosis begins with steps that prepare vesicles for fusion with the membrane (tethering and docking) and ends when molecules are secreted from the cell.
Identifier: GO:0006887
Synonyms: vesicle exocytosis
Parent terms: is a vesicle-mediated transport; is a secretion by cell
